Organism: Homo sapiens
Source: Human Phenotype Ontology gene annotations

Genes with this phenotype in their diseases (2):
- GPI (glucose-6-phosphate isomerase): hemolytic anemia due to glucophosphate isomerase deficiency (OMIM:613470); Hemolytic anemia due to glucophosphate isomerase deficiency (ORPHA:712, occasional)
- HBB (hemoglobin subunit beta): Sickle cell anemia (ORPHA:232, frequent)

Further genes annotated to more specific terms (1):
- HGD (homogentisate 1,2-dioxygenase)

Phenotype: Pigment gallstones
Gallstones composed primarily of bilirubin and calcium salts (calcium bilirubinate) with a low cholesterol concentration.
Identifier: HP:0011981
Parent terms: is a Cholelithiasis
Child terms with annotated genes: Black pigment gallstones (1)
